Compound: PD180713
Species: Homo sapiens
Database: Probes & Drugs

Targets (17):
- GABRA2 (gamma-aminobutyric acid type A receptor subunit alpha2): biochemical pActivity 7.28
- GABRA6 (gamma-aminobutyric acid type A receptor subunit alpha6): biochemical pActivity 7.28
- GABRB1 (gamma-aminobutyric acid type A receptor subunit beta1): biochemical pActivity 7.28
- GABRG3 (gamma-aminobutyric acid type A receptor subunit gamma3): biochemical pActivity 7.28
- GABRA5 (gamma-aminobutyric acid type A receptor subunit alpha5): biochemical pActivity 7.28
- GABRB3 (gamma-aminobutyric acid type A receptor subunit beta3): biochemical pActivity 7.28
- GABRA1 (gamma-aminobutyric acid type A receptor subunit alpha1): biochemical pActivity 7.28
- ADORA3 (adenosine A3 receptor): cellular pActivity 6.6
- GABRA4 (gamma-aminobutyric acid type A receptor subunit alpha4): biochemical pActivity 7.28
- GABRA3 (gamma-aminobutyric acid type A receptor subunit alpha3): biochemical pActivity 7.28
- GABRE (gamma-aminobutyric acid type A receptor subunit epsilon): biochemical pActivity 7.28
- GABRD (gamma-aminobutyric acid type A receptor subunit delta): biochemical pActivity 7.28
- GABRG2 (gamma-aminobutyric acid type A receptor subunit gamma2): biochemical pActivity 7.28
- GABRP (gamma-aminobutyric acid type A receptor subunit pi): biochemical pActivity 7.28
- GABRB2 (gamma-aminobutyric acid type A receptor subunit beta2): biochemical pActivity 7.28
- GABRG1 (gamma-aminobutyric acid type A receptor subunit gamma1): biochemical pActivity 7.28
- GABRQ (gamma-aminobutyric acid type A receptor subunit theta): biochemical pActivity 7.28
